Organism: Danio rerio
Source: Gene Ontology annotations
Aspect: molecular function
Evidence codes: IBA biological aspect of ancestor; IEA electronic annotation

Genes annotated directly (4):
- si:ch211-262h13.5 (si:ch211-262h13.5): enables, IBA
- reck (reversion-inducing-cysteine-rich protein with kazal motifs): enables, IBA
- fetub (fetuin B): enables, IBA
- ahsga (alpha 2-HS glycoprotein a): enables, IBA; IEA

Genes annotated directly: enables, IEA (45):
cst14b.2 cst14b.1 tfpia a2m2f paplna c5 col28a2b a2m2c col7a1 c3a.6 a2m3f psmf1 a2m2h a2m2d a2m2b si:dkeyp-73b11.8 a2m2a c3a.5 col28a2a c3a.3 spint1a a2m3b pcsk1nl cst14a.1 a2m3h
cd109 si:dkey-117n7.5 c3b.1 kng1 aplp2 c4 c4b spint2 a2m3a c3b.2 podxl2 ahsgb col6a3 tfpil c3a.1 cpamd8 col6a4a a2m1 si:ch211-212c13.8 lrp11

Further genes annotated to more specific terms (75):
slco1d1, fstl1a, fstl4, fstl1b, serpinb1l1, serpine3, spink2.5, timp4.2, wfdc2, zgc:194981, slco1f4, serpinb1l2, crim1, serpine1, spink2.11, serpina1l, pttg1, serpina7, zgc:174260, serpinf2a, lxn, sparcl2, slco1f1, serpind1, spink4,
wfikkn1, slco3a1b, spock3, htra4, serping1, slco5a1a, slco2b1, spock1, spink2.1, kazald3, kazald2, spink2.2, spink2.8, serpinh2, zgc:174259, serpinb1, serpinb1l4, zgc:163030, spink2.10, smoc2, slco1f2, spink2.3, timp2b, tmeff1a, htra3b,
slco1e1, cst3, itih5, si:ch211-186e20.7, tmeff2a, serpinh1b, serpine2, itih3a.2, spink2.4, slco3a1a, timp4.1, slco1f3, serpina10b, itih3a.1, tmeff2b, cst7, si:ch211-195b11.3, spink2.9, timp4.3, agrn, itih6, smoc1, spink2.7, spock2, itih2

GO term: endopeptidase inhibitor activity
Binds to and stops, prevents or reduces the activity of an endopeptidase.
Identifier: GO:0004866
Parent terms: is a peptidase inhibitor activity; is a endopeptidase regulator activity
Child terms with annotated genes: serine-type endopeptidase inhibitor activity (82); cysteine-type endopeptidase inhibitor activity (13); metalloendopeptidase inhibitor activity (6)
